Mycobacterial lipoarabinomannan (MycB LAM)
Therapeutic Target Database, preclinical target



Drugs by highest clinical status
Preclinical: SMITB14
